nuclear receptor binding
Homo sapiens, Gene Ontology annotations

Binding to a nuclear receptor protein. Nuclear receptor proteins are DNA-binding transcription factors which are regulated by binding to a ligand.

Identifier: GO:0016922
Synonyms: ligand-dependent nuclear receptor binding; nuclear hormone receptor binding
Parent terms: is a RNA polymerase II-specific DNA-binding transcription factor binding
Child terms with annotated genes: nuclear estrogen receptor binding (39); nuclear mineralocorticoid receptor binding (1); nuclear progesterone receptor binding (2); nuclear glucocorticoid receptor binding (14); nuclear vitamin D receptor binding (15); nuclear retinoic acid receptor binding (24); nuclear thyroid hormone receptor binding (28); nuclear androgen receptor binding (26)
Aspect: molecular function
Evidence codes: IBA biological aspect of ancestor; IDA direct assay; IEA electronic annotation; IPI physical interaction; ISS sequence or structural similarity; NAS non-traceable author statement; TAS traceable author statement

Genes annotated directly (38):
- SMAD3 (SMAD family member 3): enables, IPI with PPARG PMID:31023188
- BAZ2A (bromodomain adjacent to zinc finger domain 2A): enables, NAS PMID:10662543
- NR1I2 (nuclear receptor subfamily 1 group I member 2): enables, IDA PMID:9727070
- HIF1A (hypoxia inducible factor 1 subunit alpha): enables, IPI with RORA PMID:18658046
- SMARCE1 (SWI/SNF related BAF chromatin remodeling complex subunit E1): enables, IPI with ESR1 PMID:17363140; IBA
- ISL1 (ISL LIM homeobox 1): enables, ISS; IEA
- CRX (cone-rod homeobox): enables, ISS; IEA
- SIRT1 (sirtuin 1): enables, IPI with PPARA PMID:24043310
- CRY1 (cryptochrome circadian regulator 1): enables, IPI with NR1D1 PMID:22170608; IEA
- NCOA1 (nuclear receptor coactivator 1): enables, IDA PMID:10207113; IPI with ESR1 PMID:17363140; IPI with NR2F2 PMID:18798693; IEA; 1 more
- JUP (junction plakoglobin): enables, IBA
- BCAS3 (BCAS3 microtubule associated cell migration factor): enables, IPI with ESR1 PMID:17505058
- NR1H4 (nuclear receptor subfamily 1 group H member 4): enables, TAS PMID:21757002
- MED1 (mediator complex subunit 1): enables, IPI with RORA PMID:10478845; IDA PMID:18391015; IPI with THRA PMID:9653119; IEA
- ACTN4 (actinin alpha 4): enables, IPI with PPARG PMID:22351778
- MYOD1 (myogenic differentiation 1): enables, IPI with RORA PMID:9862959
- NR0B1 (nuclear receptor subfamily 0 group B member 1): enables, IPI with AR PMID:11875111; IPI with UniProtKB:P15207 PMID:11875111; IBA
- NR0B2 (nuclear receptor subfamily 0 group B member 2): enables, IBA
- TACC2 (transforming acidic coiled-coil containing protein 2): enables, IDA PMID:15207008; IBA
- TRIP4 (thyroid hormone receptor interactor 4): enables, IDA PMID:10454579
- TAF1 (TATA-box binding protein associated factor 1): enables, IPI with AR (part of cellular response to steroid hormone stimulus) PMID:20181722
- CTNNB1 (catenin beta 1): enables, IPI with AR PMID:12799378; TAS PMID:16344550; IBA; IEA
- PPARGC1A (PPARG coactivator 1 alpha): enables, IPI with NR2F2 PMID:18798693
- BUD31 (BUD31 spliceosome associated protein): enables, IDA PMID:25091737
- SNW1 (SNW domain containing 1): enables, IDA PMID:19934264
- TADA3 (transcriptional adaptor 3): enables, IPI with NR1I2 PMID:20413580; IPI with ESR1 PMID:20413580; IPI with RARA PMID:20413580; IPI with VDR PMID:20413580; 2 more
- NCOA3 (nuclear receptor coactivator 3): enables, IPI with NR2F2 PMID:18798693; IDA PMID:9267036; IEA; IBA
- EP300 (EP300 lysine acetyltransferase): enables, IPI with RORA PMID:9862959
- ASAH1 (N-acylsphingosine amidohydrolase 1): enables, IPI with NR5A1 PMID:22927646
- NCOA2 (nuclear receptor coactivator 2): enables, IPI with RORA PMID:10478845; IPI with NR2F2 PMID:18798693; IEA; IBA
- NCOA7 (nuclear receptor coactivator 7): enables, IDA PMID:11971969
- SMARCD3 (SWI/SNF related BAF chromatin remodeling complex subunit D3): enables, IPI with NR5A2 PMID:14701856; IPI with ESR1 PMID:14701856; IPI with RXRA PMID:14701856; IPI with RORA PMID:14701856; 4 more
- TCF7L2 (transcription factor 7 like 2): enables, IPI with AR PMID:12799378
- NCOR1 (nuclear receptor corepressor 1): enables, IPI with RORA PMID:9328355; IEA
- PROX1 (prospero homeobox 1): enables, IPI with NR5A2 PMID:15143342; IPI with NR5A2 PMID:15205472; IPI with HNF4A PMID:16488887
- TACC1 (transforming acidic coiled-coil containing protein 1): enables, IDA PMID:20078863
- ARID1A (AT-rich interaction domain 1A): enables, IPI with ESR1 PMID:17363140; IPI with RARA PMID:17363140
- NRIP1 (nuclear receptor interacting protein 1): enables, IPI with NR3C2 PMID:11518808

Genes annotated directly: enables, IEA (7):
- C1D (C1D nuclear receptor corepressor)
- CRY2 (cryptochrome circadian regulator 2)
- JUND (JunD proto-oncogene, AP-1 transcription factor subunit)
- NCOR2 (nuclear receptor corepressor 2)
- NSD1 (nuclear receptor binding SET domain protein 1)
- SLC30A9 (solute carrier family 30 member 9)
- TRIM24 (tripartite motif containing 24)

Further genes annotated to more specific terms (93):
ARID5A ASXL1 BRD8 CALR CCDC62 CEBPB CNOT1 DAXX DCAF1 DCAF13 DDX5 DDX54 DNAAF4 ESR1 ETS2 FKBP4 FLT3 FOXH1 FOXL2 FOXP1 GTF2B GTF2H1 HMGA1 HMGN3 JMJD1C
KDM1A KDM3A KDM4C KDM5D LATS1 LCOR LEF1 LRIF1 MED12 MED13 MED14 MED16 MED17 MED24 MED25 MED30 MED4 MMS19 NCOA6 NKX3-1 NR1H2 NR4A1 NR4A2 NR4A3 OASL
PADI2 PAGR1 PARK7 PARP1 PCNA PHB2 PKN1 PPARG PPARGC1B PPID PRAME PRKCB PRMT2 RARG RERG RNF14 RNF6 RXRA SMARCA4 SRARP STAT3 STAT5B STRN TAF10 TAF11
TAF7 TCF21 TGFB1I1 THRAP3 TMF1 TOB2 TRERF1 TRIM68 TRIP12 TRIP6 VDR WBP2 WIPI1 XBP1 YWHAH ZBTB7A ZNF366 ZNHIT3
